Organism: Danio rerio
Source: Gene Ontology annotations
Aspect: biological process
Evidence codes: IEP expression pattern; IGI genetic interaction; IMP mutant phenotype

Genes annotated directly (15):
- hdac9b (histone deacetylase 9b): acts upstream of or within, IMP PMID:24240475
- phf8 (PHD finger protein 8): acts upstream of or within, IMP PMID:24240475
- klf1 (KLF transcription factor 1): acts upstream of or within, IEP PMID:18941117
- prdm12b (PR domain containing 12b): acts upstream of or within, IMP PMID:24240475
- actr2b (actin related protein 2b): acts upstream of or within, IMP PMID:24240475
- cdan1 (codanin 1): acts upstream of or within, IMP PMID:34234691
- smarca1 (SNF2 related chromatin remodeling ATPase 1): acts upstream of or within, IMP PMID:24240475
- tet2 (tet methylcytosine dioxygenase 2): acts upstream of or within, IMP PMID:24396069
- numbl (NUMB like endocytic adaptor protein): acts upstream of or within, IGI with ZFIN:ZDB-MRPHLNO-110203-2 PMID:21179188; IMP PMID:21179188
- kdm6bb (lysine demethylase 6B b): acts upstream of or within, IMP PMID:24240475
- ash2l (ash2 like, histone lysine methyltransferase complex subunit): acts upstream of or within, IMP PMID:24240475
- chd7 (chromodomain helicase DNA binding protein 7): acts upstream of or within, IMP PMID:24240475
- cicb (capicua transcriptional repressor b): acts upstream of or within, IMP PMID:24240475
- dok2 (docking protein 2): acts upstream of or within, IMP PMID:29265183
- prdm15 (PR domain containing 15): acts upstream of or within, IMP PMID:24240475

GO term: primitive erythrocyte differentiation
Erythrocyte differentiation which occurs as part of the process of primitive hemopoiesis.
Identifier: GO:0060319
Synonyms: primitive erythropoiesis; primitive RBC differentiation; primitive red blood cell differentiation
Parent terms: is a erythrocyte differentiation; part of primitive hemopoiesis
